Retinal Ganglion and Suprachiasmatic Nucleus in Melatonin Synthesis Regulation
Homo sapiens, Enrichr library Elsevier Pathway Collection

Set type: genes taking part in a curated pathway
Resource: http://www.transgene.ru/disease-pathways/

Genes (18):
- ADCYAP1 (adenylate cyclase activating polypeptide 1)
- CREB1 (cAMP responsive element binding protein 1)
- GAD1 (glutamate decarboxylase 1)
- GLS (glutaminase)
- GLS2 (glutaminase 2)
- GNA11 (G protein subunit alpha 11)
- GNAI1 (G protein subunit alpha i1)
- GNAQ (G protein subunit alpha q)
- GNAS (GNAS complex locus)
- ITPR1 (inositol 1,4,5-trisphosphate receptor type 1)
- MTNR1A (melatonin receptor 1A)
- MYC (MYC proto-oncogene, bHLH transcription factor)
- NKX2-1 (NK2 homeobox 1)
- OPN4 (opsin 4)
- PER1 (period circadian regulator 1)
- PER2 (period circadian regulator 2)
- SLC32A1 (solute carrier family 32 member 1)
- VIPR1 (vasoactive intestinal peptide receptor 1)
